Organism: Drosophila melanogaster
Source: Alliance of Genome Resources curated wild-type expression

Genes expressed here (1):
- Poxm (Pox meso): (embryonic stage 16, in situ reporter) PMID:17942482

Further genes annotated to more specific terms (2):
- Ptx1 (Ptx1)
- mtSSB (mitochondrial single stranded DNA-binding protein)

Structure: muscle cell of ventral oblique muscle 2
Any muscle cell (FBbt:00005074) that is part of some ventral oblique muscle 2 (FBbt:00059137).
Identifier: FBbt:00110244
Synonyms: muscle cell of muscle 14; VO2 muscle cell
Parent terms: is a ventral oblique muscle cell; part of ventral oblique muscle 2
Child terms with annotated genes: muscle cell of mesothoracic ventral oblique muscle 2 (1); muscle cell of metathoracic ventral oblique muscle 2 (1); muscle cell of A1-7 ventral oblique muscle 2 (1)
